Organism: Homo sapiens
Source: Rat Genome Database disease ontology annotations
Evidence codes: EXP inferred from experiment; IAGP association of genotype and phenotype

Genes annotated directly (1):
- RNASEH2C (ribonuclease H2 subunit C): EXP from CTD; IAGP from ClinVar; IAGP from OMIM; 9 more

Disease: Aicardi-Goutieres syndrome 3
A Aicardi-Goutieres syndrome characterized by onset of encephalopathy in the first year of life following normal early development and that has material basis in homozygous mutation in the gene encoding subunit C of ribonuclease H2, RNASEH2C, on chromosome 11q13.1.
Identifier: DOID:0061357
Synonyms: AGS3; RNASEH2C-related condition
Parent terms: is a Aicardi-Goutieres syndrome; is a autosomal recessive disease
